peptidyl-lysine 5-dioxygenase activity
Danio rerio, Gene Ontology annotations

Catalysis of the reaction: L-lysyl-[protein] + 2-oxoglutarate + O2 = (5S)-5-hydroxy-L-lysyl-[protein] + succinate + CO2.

Identifier: GO:0070815
Synonyms: peptide-lysine 5-dioxygenase activity; protein lysine hydroxylase activity
Parent terms: is a 2-oxoglutarate-dependent dioxygenase activity; is a catalytic activity, acting on a protein
Aspect: molecular function
Evidence codes: IEA electronic annotation; ISS sequence or structural similarity

Genes annotated directly (1):
- jmjd6 (jumonji domain containing 6, arginine demethylase and lysine hydroxylase): enables, ISS; IEA
